# HOXA4

Organism: Homo sapiens
Source: Harmonizome dataset JASPAR Predicted Human Transcription Factor Targets 2025
Set type: transcription factor
Association: target gene-transcription factor associations predicted using known transcription factor binding site motifs
Measurement: association by computational motif search

Genes (1489):
AKAP17A, TMEM225B, CFAP73, CACNG8, H4C15, OR8I2, DDI2, API5, CELF5, PRR20E, ITGA10, GPHRA, GABRA1, DUXB, TTC8, COPS2, ZNF536, GRIA1, OR2L5, FCRLB, OR4K17, GRID2, CCR2, MAPRE2, TRIM64,
ZRANB1, SMARCAD1, TACC1, SMIM30, ZNF160, CCDC172, EYS, SLC9A4, GLMN, SPTA1, OR4Q2, NNT, ZFHX4, OR4F15, TM9SF4, OR4M2B, FABP9, TRAFD1, LRRC69, OR5T1, SLC39A13-AS1, DEFB112, PTPMT1, LRRC19, OR8H2,
COQ5, MEF2C, DHRS2, GMNC, RFPL4AL1, RFPL4A, SPRYD4, ZFP37, PLN, OR2T5, STRADB, OR8U1, TAS2R10, STEAP2, ETFBKMT, PCDHB11, FMO4, PGAP4, OR5AL1, POLR1B, TAAR8, OR4N5, LPAR4, GOLGA8B, OR2L2,
NDNF, TUSC3, IFNG, MSR1, GPR141, TTC39C, DNM3, SPINT4, OR5AR1, ZFAND2B, H3C7, NPVF, VCX3B, CRISP2, H2BC4, RIPOR1, CRLF2, CFAP54, CPNE2, FAM47E-STBD1, OSTN, DNAI7, DEFB110, RNASE9, CNTNAP2,
PCDHB15, CPA5, NUBPL, OR4F17, NIPSNAP3A, TAAR9, OR6C2, RRAGB, OR4S2, H2AP, RPL38, GJE1, ENAM, B4GALNT2, VPS72, CDH15, PP2D1, TBX5, LIPI, HTR3E, CARD8, PTPN11, TLE2, SH2D1A, KNL1,
MRNIP, GOLGA8N, GOLGA8J, OR51A7, HECA, MIPEP, PSG8, OR8H3, SLC1A6, FOSB, OR5T3, SLC44A2, DOT1L, VAMP7, MED12, GMNN, TAFA2, ARTN, PITRM1, PPIAL4E, CCDC152, HSD17B2, DMXL1, AGR3, ATP6V0D2,
SMCP, CATSPERB, NR2F2, SGMS2, SLC38A1, CLDN12, TAX1BP1, OR52J3, HYAL4, ADH7, MRPL48, P2RY12, RNF20, SSU72L6, MRPL15, P2RY13, SOX4, OR4P4, OR52H1, PMEL, CD200R1, ZNF124, TMEM178A, KIF20B, WDR76,
MFAP1, PDE8B, MIURF, VSTM4, PABPC5, LGSN, ACSS3, IMPG1, TRIM6-TRIM34, FOXG1, OR10K2, OR4M1, FCER1A, NEBL, OR5L1, SUGCT, FGF12, OR8B8, GRWD1, KLRC4, LYPLAL1, MRPS35, SSU72L5, ADPRH, DEFB130A,
DSCAM, FFAR4, PEX7, KCNJ2, SNRPN, MRPL54, APOL3, KCNMB3, KERA, UBQLNL, DMTF1, RXFP2, OR10G8, GOLGA1, CYLC2, OR6C6, ZNF770, FAABTP, DDAH1, VCX, EPGN, ETNK1, CYBB, FUT5, DNAJB13,
GKN2, WFDC10A, MS4A3, SEC24C, JHY, IFIT3, GALNT15, ETFRF1, FOXC2, CDC14A, PCDHGB3, OR10A4, ICMT, SLC25A46, NKAPL, FAM114A2, MFAP3, PNKD, TSLIG3B, ACSM3, PTP4A1, IDO2, RNF10, BTG4, HOATZ,
ANGPTL3, COG3, RPS27L, ZFC3H1, CLCN5, OR10G7, SHROOM3, TMED6, TRPC6, HIGD1B, SPSB1, STXBP3, RFPL4B, PM20D2, ZMPSTE24, LRIG3, NOX3, GARIN4, ZHX2, OR10A7, NHLH2, SLC15A5, TSPAN19, LRRIQ1, SMR3A,
NEO1, PHKA1, AP1AR, TBR1, SLC25A41, DMAC1, FNDC7, RPL6, GOLGA8T, GOLGA8H, MMP10, OR6K3, NCR1, PRR27, PRSS27, OR2A12, FFAR3, MMP12, OR2K2, FGG, COPS4, AZU1, PDK4, CST8, MAGEA4,
BICRA, LYRM9, OR2A7, SLC25A16, SHPRH, CERKL, KRT28, DRC8, OR4C16, RGS18, GPC3, RBMX, CLEC3B, DMAP1, CSF1, DSG4, GPRC6A, GPR65, THEMIS, PCDHA6, GABRR2, DTX3L, ITFG1, PMF1-BGLAP, CEP128,
RGS21, PCNX4, TRIM49D2, MMP1, TRO, LDHB, OR9H1, ARHGEF26, SLC26A3, GIMAP2, QPCT, GNG11, COL4A2, PI3, SERPINI2, VWA5A, KBTBD11, VSIG2, MYH4, PIK3C2G, PRXL2A, ZKSCAN2, MYRFL, KRT24, UBAP1L,
OR4L1, RBM27, CD163, PPIAL4D, PPIAL4G, PPIAL4H, OR5I1, RFTN2, OR13D1, BRIX1, MC2R, ERCC1, CYLC1, TAAR2, CHRNA9, RBL1, NUP205, REXO2, MYL6B, OR2T11, OR4C6, RASAL2, KRTAP4-9, LOC100996750, EFCAB11,
TDP1, PCDHGC3, OR56A4, APOD, NPFFR2, CD101, GIMD1, ADGRL2, TRIM22, CCNB3, SFTA2, DORIP1, NOSTRIN, DEFB130B, SLC38A9, RBMXL2, CTIF, CWC22, POU2F1, ASB14, UBA3, OR2AP1, CLEC2D, CD163L1, PAPPA2,
PAQR3, ITGAV, NECAP1, TNFSF15, TRAPPC3L, OR5W2, PHLPP1, PIAS2, IFNE, IL33, DEFB106A, OR4Q3, TMEM106B, LRRN3, BRINP2, LYG2, KRTAP19-3, ABCA10, CNKSR2, GJA8, MEI4, COL28A1, GABRG2, C8A, PGAP1,
PNPLA8, GTPBP8, KRT39, MCM3AP, CXXC4, TRAK2, CDK10, MTLN, IBSP, S1PR1, MAP3K19, IL27, WASF3, ARL13A, JAK2, CDC20, LCLAT1, RHNO1, OR1B1, FSTL5, ADH6, ICOS, PGC, ASXL3, NT5C1B-RDH14,
DEFB114, PMPCB, MAPK4, CDKL4, CRNKL1, DUSP28, AFF3, SERPINB4, DKK2, FBXL5, ZBED11, CD200R1L, PDE6C, OR5AS1, ASB11, DAZL, PCDHA10, MFN1, CR2, TSLIG1, PCDHGB7, OR8J2, GFRAL, SNX7, MFSD11,
ATF7IP, HRNR, KLHL41, NMUR2, CCDC179, OR4C13, A1CF, PCDHA5, GSTA5, SAMD9L, KRT222, PBX1, KLHL8, BRPF3, USP25, SPDYE8, CHCHD2, AGAP4, TMCC2, OR6Y1, COL14A1, FRMPD4, KRTAP20-4, CLEC17A, KLRC1,
PCDHB14, GHRHR, SERPINB3, OR51M1, FGB, SCPPPQ1, EYA4, PCGF6, APOOL, DCBLD1, IGSF23, ZNF268, MRTFB, LARGE1, NR3C1, GULP1, RNASE12, ADAMTS13, GTPBP1, SNX24, DNAJB4, LHX8, CLDN17, ENTHD1, BUB1B-PAK6,
OR8K1, AWAT1, ACBD7, ALG13, CD83, TAS2R8, EQTN, BMPER, INPP1, LRRC39, ANGPTL5, FIGN, SLC2A2, OR10K1, CCDC82, JRKL, SARS2, IGF2R, SLCO1B3, CAPN7, RNF125, SALL4, IL22RA2, CFAP300, RIOK2,
RPAIN, PRAMEF17, XTBD1, OTOL1, TGFBR1, KLRB1, COX7A2, FAT4, ALMS1, KLHL10, NSUN3, NAP1L2, GPR22, OR4K5, COX6A2, ANKUB1, PLXNA2, FYCO1, RNF222, AP5M1, MAB21L2, SULT1E1, OR5L2, FBXO45, PALMD,
VAPB, IL12B, KRTAP2-2, TECRL, NDUFAF5, DEFB109B, SERF1A, SERF1B, ANKRD30B, HTR3B, SNAP23, ZNF106, TTLL3, KRT32, DGCR6L, SPAG5, DEFB107B, CMC2, SLC13A1, GRAMD2B, TRPM8, SPDL1, TMEM260, SLC10A4, SMU1,
EI24, UNC5C, SMG8, OR10H2, NECTIN3, IL17F, TMIGD3, PIN4, DTHD1, DNASE2B, OR2L13, SCYL2, OR4K2, FANCC, SLC5A12, GPC6, CPM, KIFC3, HMBS, LMOD2, DAD1, HOXA6, DNAL1, NSUN6, ARL5B,
L3MBTL1, TCIM, TVP23C-CDRT4, KDELR2, EPHA3, SPATS2L, OR2W3, CTPS1, TRIP4, PCLAF, RRM2, CTXN2, NTNG2, TARDBP, ING3, S1PR3, PARS2, PLD3, OR2AT4, UCHL1, SLC22A7, NLRP4, HAUS2, LRRC57, OR11H4,
PIGA, NEUROD1, SPAG6, OR5M11, RUNX1, OR52D1, DISP1, ADAM28, CRISP3, AASDHPPT, SORBS3, C1GALT1C1L, NAT9, GZMH, SLC38A12, KRTAP8-1, KDM3A, REG3A, OR5B2, DTX4, SLC9A9, KLF7, DEFB127, IL18R1, ATP1B3,
TXLNB, HINT3, OR1L3, EHBP1, ANKRD22, CDSN, LARP7, PLGLB2, VN1R2, ERC2, TNFAIP3, QSER1, KRTAP4-8, CAPN13, IQCF5, IL15, MSRB3, STX19, TUBGCP4, SCTR, SCYGR2, XIRP2, OR5A2, MYO1B, PFDN4,
OR4C11, CARD18, OR5P2, CTLA4, ATXN1L, MCOLN1, MYCN, RAPGEF3, PRKG1, PRKG2, RNASE7, BCS1L, TRPS1, CFHR3, TAS2R39, CSDE1, SLC39A14, KRTAP4-11, KRT20, RPS7, H2AC25, IL24, TCF7L2, YY2, HSFY2,
SGCA, SLC39A13, ZBTB37, AKR1E2, TOX4, ZMYM4, RAB33B, DEFB113, CSTL1, FUBP3, OMD, ANKEF1, OR4D6, LIPJ, WDR72, CASP4, CHMP6, PPIG, OR2L3, MARCHF7, LEMD3, MUC15, AGPAT5, ARHGEF10L, MON1B,
TRPC1, IL36RN, OCSTAMP, OR4C3, PIK3C3, ARL14EPL, CXCL8, ING4, PYROXD1, TFAP2B, ADRA1B, GARIN2, NBPF19, DPPA3, CYB5R4, ZNF624, CCT3, CRISP1, RORA, ABCB11, SLC38A6, TRMT5, CXCL10, TRIM51G, VANGL2,
PPFIBP1, DEFB105B, TMC5, DCTN3, MTUS2, TLR10, OR12D2, CSRP3, RAB44, IFT22, PCDHB13, LIX1, TBX6, NPIPB8, RGMB, MGAT4C, OR52B6, APPL2, NDUFA12, NCK2, PNN, PCDHA4, HIF1AN, DCN, PLEKHG7,
TMEM106A, HYLS1, KIAA0825, HOXB4, MLH3, SELENOP, MGA, RGS1, POLR3F, CLCA4, CUTC, FMO3, CAND1, MLPH, DMRTA1, PCDHGA11, CEP97, PCDHB16, CDC42EP3, CEACAM21, OR10AG1, ERP29, MUSK, DEPDC5, ADD3,
SAC3D1, CLDN14, ZNF664, CLK4, SCN3A, DPH6, ARPP21, MS4A1, ZSCAN5C, MCU, NOL6, CDCA4, WDR54, RPE65, KIF2B, SDF2L1, LECT2, OR52A1, NUDCD1, MALRD1, KNSTRN, MAGEB10, ANKS4B, UGT3A1, OR4N4,
SKA3, TNMD, MBNL2, PPP1R2C, TMSB4Y, RNF133, ZNF583, PRR23D2, ZWINT, OR6C65, FTO, MIER3, CDK8, TWNK, SIAH3, COQ8A, EPC1, PREX2, RBP3, CABP5, MMP19, ADAMTS6, AKAP9, NPIPB3, NPIPB4,
IPO7, SLITRK5, PPP1R12B, ARHGAP11B, GLYAT, CENPI, SLC39A12, CHGB, TM2D1, ZBED3, SNX12, ELMOD1, LUZP2, CSN1S1, GLYATL3, CCNG1, LEKR1, ZNF595, SLC6A15, MYOM2, THAP5, STK26, C3AR1, ITPRID1, CPHXL,
LYRM1, ERI2, METTL2B, ANXA1, MROH2A, OR4E2, SGCD, NIPA1, MAGT1, TGM3, SCN8A, PNPLA5, STARD3NL, GPA33, NDUFA8, CRYAB, FMC1-LUC7L2, EMB, ZNF2, EIF4EBP2, KLRC2, RALGPS2, ZPBP, SWT1, MUC21,
PA2G4, CCL18, ACRV1, GALNT5, JAGN1, CDH12, IL20RB, GET1, KDM4F, ZNF892, MSS51, MMP2, LRRC31, PCDHA8, AMBP, FAM186B, LRRC28, ZNF830, OR52E1, OR6C68, SPATA31G1, HOOK3, SPICP3, HTATIP2, PACRGL,
TCEAL2, OR11H7, RAD9B, TMEM252, GLIS3, IL31RA, SNU13, SLC19A1, KCTD4, PRC1, DUT, TRIM40, BLOC1S6, ZNF596, OR4A16, ABCA5, MRPS21, ZNF117, GYS2, OR8S1, GUCY2D, ERMP1, CASP1, ERV3-1, SLC35B1,
TNFSF11, RCBTB2, RAB43, MRPS30, ZC3HAV1, OR5F1, SELENOK, ZNF620, PMEPA1, IFI16, ZNF619, OR5H6, ZNF444, RPS8, FRS2, OR52N4, SMARCC1, SPINK8, SCRN3, EPYC, ANGPTL1, CEP41, PKN2, OR52B4, PCDHB3,
OR6C4, DSG1, PRRG4, MYH8, SLF1, CIRSR, PAMR1, TBX19, HOXA1, AMPD1, UBE2E3, TMEM94, ANKDD1B, IGSF5, ZFP64, CTTN, TARP, OR14J1, OR9I1, GFRA1, TRPA1, GLRX2, DHDH, LURAP1L, H3-3A,
MUC13, OR12D3, SFT2D2, OR2M7, UTP14C, LYZL4, RBBP4, MSH5, VPS13A, SMIM19, UBE2NL, SEC24A, PANK2, MTRES1, CER1, OR1A2, NTRK2, LCN15, ARHGEF11, PVRIG, TEX46, NME5, OR2T8, GDNF, LEFTY1,
ZBBX, H2AC4, OLR1, GPX3, HIKESHI, SEMG1, OR7G2, PCNX1, KRTAP1-4, NXT2, HABP2, OLAH, NME4, KCNF1, TIGAR, BSND, CHST7, LOC105378220, ITGBL1, OR9K2, GNAS, SPINK14, LIPK, AK5, NME7,
BLZF1, CCN6, HLA-DQB2, CLEC7A, CNBD1, POSTN, ADAD1, FABP2, ATP11C, ABCC9, TMPRSS11D, SPATA31F1, OR5V1, MSX2, CFH, FBXO16, AAR2, HAVCR1, EFCAB3, ATXN7L3B, TMC1, BMP4, DTNA, OR4C15, SENP5,
OSBPL1A, GJA9, SEMA3A, COX6C, BPIFB6, FAM216A, OPN3, ZNF585A, ADAM18, TYR, RAMP2, NMS, LIN28B, SLC31A2, PLGLB1, HACD3, KLHL28, TNFAIP6, KREMEN1, OR2B6, XRN2, ZNF608, STRIT1, OR5B21, LIPH,
OR6S1, OR5J2, SLC35F3, SNTN, ADH1B, RAI1, APBB1IP, IMMP1L, CMKLR2, OR13C5, DAPK2, SEPSECS, KRTAP17-1, VIM, DLX1, MPV17L, ASB4, IGSF6, TUT7, SEMA6D, TNPO1, SDCBP, DSPP, NPIPB11, OOSP1,
FAM171B, MBD3L5, UBXN4, MYH10, RPN2, KLHL4, PCDHGA10, TOGARAM2, LTA4H, OR2M4, ROBO2, TMEM14B, GPR82, CLEC1B, KRTAP6-3, AKAP1, BAG2, KLRC4-KLRK1, SPRR1A, CEP290, TMTC3, GLCCI1, ICE1, FAM240B, GOLGA6L4,
IL2, HSF2, LMO1, KCNH5, ZNF24, YARS2, WASHC4, RPH3A, GUF1, YIPF7, NFAT5, FLG2, HIVEP2, TOR1AIP1, SLC18A1, HTR2A, FGD2, NPIPB7, HAO1, C8B, ZNF677, SRI, S100G, DEFB105A, SLC30A6,
STMN2, FAM90A10, FAM90A19, BTLA, PATJ, OR6P1, DDX56, STXBP5L, PPP3R1, GPR85, TNFRSF11B, ARHGAP9, DBF4B, SAXO1, RRAGA, VN1R5, ZNF18, ABCB1, UNCX, CSF3R, CLPSL1, SLC35G1, MTR, RGSL1, RBM33-DT,
OR4K14, MYPN, PAPOLG, SLC25A38, OR5D18, TNIP3, FGL2, PRRT1, OR51B2, THYN1, IL13RA1, RNF17, OR2A14, TEX47, GOLGA8Q, ZKSCAN8, OR8A1, OR6C75, IFNA8, BPIFA3, SLC11A2, RBM46, GPHN, SAMSN1, TVP23B,
PMM2, TRPC5OS, RBBP5, MIA3, TMPRSS7, EVI2B, OR8J3, RRH, PTPRU, OR52P1, TAFA4, XAGE2, PLET1, TAF7, CDCA7, SPRY1, GSTA1, GGA1, OR7A5, BCAS4, NUP133, LYRM7, OR7C1, CXCL11, MARCHF9,
RPS6KB1, TUBD1, MAGOHB, MPP2, H4C7, AICDA, CDH19, EXOC4, TJP1, UGT1A7, VXN, CHD1L, CABS1, CYP2C19, SDC2, HEPACAM2, ZFP2, IL21, OR56B1, PEX19, LRRTM4, KLRF2, SASH3, SPART, TYK2,
NDEL1, C6orf89, PTPRQ, OR7C2, SORBS2, OR4A47, IPO5, ASPN, NKX2-2, KRTAP3-1, SCN1A, SOSTDC1, PRSS38, RETN, PLCL2, ZC3H6, OR5D16, CCDC7, KCTD3, OR10T2, ARSH, ARHGEF33, BCO2, CD69, NT5C3B,
OR5D13, OR2T12, CYP4Z1, MDFI, ZGLP1, BCO1, FUT8, GNAT3, OR5P3, OOSP4B, MMP3, OR6C70, ZSCAN20, MACROH2A2, GLYATL2, SCO1, ITFG2, ZNF174, ZSCAN32, LGALS3, SCARB1, OR2T10, GPR183, ZKSCAN3, EHF,
GABRG1, DHRS9, CR1, NEU3, CFAP126, PLA2G4A, OR2J1, CNTN1, GASK1A, CELA2B, OR4N2, USP13, RPL17-C18orf32, GZMK, MNDA, UBXN11, CD52, OR8K5, CCDC61, SRSF8, CCNB2, PCDHB6, TASOR2, ZP4, GPR45,
MYO1H, TGIF2LY, TGIF2LX, ZNF501, FUBP1, GIPC2, OR51B4, TMEM273, SCUBE2, GABRR3, DCAF8L2, TAS2R13, MVK, OR5M8, PLCB4, CABYR, MYRIP, ZMAT4, MINDY2, PPM1D, OR52K1, PCDHGA5, PPP1R3A, PCDHB8, MEP1A,
CHCHD5, CDC5L, BNIP1, CD79A, OR4E1, ARSF, SMPD1, ZNF93, SACK1B, PCDHA9, GARIN1B, TEX50, PSG9, PSG3, PSG11, PSMD9, CDK15, CEACAM8, SYT15B, TFAP2D, TM4SF4, UQCRC2, CPA4, HOXB5, PPARG,
PTHLH, HNRNPA1L2, ANKRD53, KRTAP20-2, RPL4, PDHA2, TMEM41B, EFNB3, IFNAR1, FERMT3, ABCB5, PCDHB12, OR1C1, SPINK13, GNAO1, DDX46, HTR3A, YPEL2, EVA1A, EDA, OPN5, FOXN2, PLSCR5, MRPL47, NDUFB5,
ARG2, NSUN7, SLC7A2, PEX5, MANBAL, MACC1, CASP10, SLC25A33, SEZ6, GAPT, LPL, CPAMD8, ARSL, CERS4, KLB, FAM240A, HSPA4L, TRIM13, ARID2, UBN2, KLF5, GLTPD2, XPR1, RTCA, MTNR1B,
OSTC, SERPINA7, AGMO, TROAP, ACSM5, TIMM50, ADRM1, KCNMB4, PDILT, KLRF1, CASP14, UCMA, TENT2, SELENOW

Link: https://ncbi.nlm.nih.gov/gene/3201
